Gene list: 17711579-Table2a
Species: Homo sapiens
Database: Harmonizome dataset GeneSigDB Published Gene Signatures
Study: PMID:17711579
Link: http://genesigdb.org/genesigdb/signaturedetail.jsp?signatureId=17711579-Table2a
Set type: PubMedID
Association: gene-PubMedID associations by PubMedID of publication reporting gene signature
Measurement: association by data aggregation

Genes (24):
AEBP2, ATXN1, ESR1, FNDC3B, GATAD2B, KLF12, LEFTY2, MARCHF8, MBNL2, MIER3, MKRN1, MNT, MTMR3, MYCN, NTN4, PLEKHM1, PPP3R1, PURB, RAB11FIP1, RAB6C, RABGAP1, RGL1, RUNX1, TAOK2
